# MTF1

Organism: Homo sapiens
Source: miEAA, NPInter mature

microRNAs (14):
hsa-miR-125b-5p, hsa-miR-129-2-3p, hsa-miR-130a-3p, hsa-miR-148a-3p, hsa-miR-148b-3p, hsa-miR-152-3p, hsa-miR-23a-3p, hsa-miR-23b-3p, hsa-miR-23c, hsa-miR-3065-3p, hsa-miR-425-3p, hsa-miR-491-3p, hsa-miR-548t-5p, hsa-miR-92a-1-5p
